Organism: Danio rerio
Source: Gene Ontology annotations
Aspect: molecular function
Evidence codes: IBA biological aspect of ancestor

Genes annotated directly: enables, IBA (6):
elavl1a elavl1b elavl2 elavl3 elavl4 si:dkey-17o15.2

Further genes annotated to more specific terms (11):
- zfp36l1a (ZFP36 like 1 zinc finger CCCH-type a)
- ybx1 (Y box binding protein 1)
- sb:cb81 (sb:cb81)
- c1qbp (complement C1q binding protein)
- thumpd1 (THUMP domain containing 1)
- zgc:162730 (zgc:162730)
- igf2bp3 (insulin like growth factor 2 mRNA binding protein 3)
- zfp36l2 (ZFP36 like 2 zinc finger CCCH-type)
- zgc:114130 (zgc:114130)
- igf2bp1 (insulin like growth factor 2 mRNA binding protein 1)
- ythdf2 (YTH N6-methyladenosine RNA binding protein F2)

GO term: protein-RNA adaptor activity
The binding activity of a protein that brings together another protein and an RNA, permitting those molecules to function in a coordinated way.
Identifier: GO:0140517
Parent terms: is a protein-macromolecule adaptor activity
Child terms with annotated genes: C5-methylcytidine-containing RNA reader activity (3); protein-RNA sequence-specific adaptor activity (5); protein-tRNA adaptor activity (1); N6-methyladenosine-containing RNA reader activity (3)
